endoderm
Drosophila melanogaster, FlyBase phenotype annotations (phenotypic class, or the anatomical structure affected)

Innermost germ layer of the embryo (Campos-Ortega and Hartenstein, 1997). It is formed by the invagination of two anlagen, those of the anterior and posterior midgut (Campos-Ortega and Hartenstein, 1997).

Identifier: FBbt:00000125
Parent terms: is a germ layer
Child terms with annotated genes: posterior endoderm (3)

Genes whose perturbation gives this phenotype (11):
- dl (dorsal): dl<1> PMID:8162857
- sna (snail): sna<19> PMID:8162857; sna<1> PMID:8620833
- jeb (jelly belly): jeb<-c1> PMID:11701128; jeb<k05644> PMID:11701128
- shg (shotgun): shg<g317> PMID:8162857; shg<2> PMID:8162857
- fog (folded gastrulation): fog<S4> PMID:8162857
- emc (extra macrochaetae): emc<ip15> PMID:7956831
- tin (tinman): tin<EC40> PMID:8162857
- LanB1 (LanB1): LanB1<1B1> PMID:19906841
- tor (torso): tor<13D> PMID:8162857
- twi (twist): twi<HH07> PMID:8162857; twi<1> PMID:8162857
- Egfr (Epidermal growth factor receptor): Egfr<f1> PMID:9649506

Further genes annotated to more specific terms (2):
cta, trk
